muscle cell of abdominal 2 ventral oblique muscle 3
Drosophila melanogaster, FlyBase phenotype annotations (phenotypic class, or the anatomical structure affected)

Any muscle cell (FBbt:00005074) that is part of some abdominal 2 ventral oblique muscle 3 (FBbt:00058522).

Identifier: FBbt:00000704
Synonyms: A2 VO3 cell
Parent terms: is a muscle cell of A1-7 ventral oblique muscle 3; is a abdominal 2 ventral oblique muscle cell; part of abdominal 2 ventral oblique muscle 3

Genes whose perturbation gives this phenotype (1):
- insc (inscuteable): insc<3> PMID:7615665
